GO term: UDP-glucuronate 4-epimerase activity
Species: Arabidopsis thaliana
Database: Gene Ontology annotations
Description: Catalysis of the reaction: UDP-alpha-D-glucuronate = UDP-alpha-D-galacturonate.
Identifier: GO:0050378
Parent terms: is a racemase and epimerase activity, acting on carbohydrates and derivatives
Aspect: molecular function
Evidence codes: IBA biological aspect of ancestor; IDA direct assay; IEA electronic annotation

Genes annotated directly (1):
- GAE1 (UDP-D-glucuronate 4-epimerase 1): enables, IDA PMID:15247385; IEA; IBA

Genes annotated directly: enables, IEA (5):
- GAE2 (UDP-D-glucuronate 4-epimerase 2)
- GAE3 (UDP-D-glucuronate 4-epimerase 3)
- GAE4 (UDP-D-glucuronate 4-epimerase 4)
- GAE5 (UDP-D-glucuronate 4-epimerase 5)
- GAE6 (UDP-D-glucuronate 4-epimerase 6)
